# Alazami Syndrome

Organism: Homo sapiens
Source: Rat Genome Database disease ontology annotations
Evidence codes: IAGP association of genotype and phenotype

A syndromic form of primordial dwarfism, a condition characterized by severe growth restriction that has its onset in utero, and results in short stature and undersize. ALAZS patients manifest severe intellectual disability and distinct facial features including malar hypoplasia, deep-set eyes, broad nose, short philtrum, and macrostomia. Some patients have non-specific and inconsistent skeletal findings, for example, scoliosis and mild epiphyseal changes in the proximal phalanges, but no frank dysplasia.

Genes annotated directly (2):
- CTNNB1 (catenin beta 1): IAGP from ClinVar PMID:23033978
- LARP7 (La ribonucleoprotein 7, transcriptional regulator): IAGP from OMIM; IAGP from ClinVar PMID:17576681; IAGP from ClinVar PMID:25741868; 1 more

Identifier: DOID:9004307
Synonyms: ALAZS; facial dysmorphism, intellectual disability, and primordial dwarfism; LARP7-related disorders; microcephalic primordial dwarfism, Alazami type
Parent terms: is a isolated growth hormone deficiency; is a intellectual disability; is a syndrome; is a Craniofacial Abnormalities
